Dihydroneopterin triphosphate
Homo sapiens, Harmonizome dataset HMDB Metabolites of Enzymes

Link: http://www.hmdb.ca/metabolites/HMDB00980
Set type: metabolite
Association: protein-metabolite associations by manual literature curation
Measurement: association by literature curation

Genes (7):
- ALPP (alkaline phosphatase, placental)
- GCH1 (GTP cyclohydrolase 1)
- ALPI (alkaline phosphatase, intestinal)
- PTS (6-pyruvoyltetrahydropterin synthase)
- ALPG (alkaline phosphatase, germ cell)
- RUVBL2 (RuvB like AAA ATPase 2)
- ALPL (alkaline phosphatase, biomineralization associated)
